Gene list: Prominent back of the head
Species: Homo sapiens
Database: Enrichr library DisGeNET
Set type: genes associated with a disease
Resource: https://www.disgenet.org

Genes (37):
- MYCN (MYCN proto-oncogene, bHLH transcription factor)
- KCNQ1OT1 (KCNQ1 opposite strand/antisense transcript 1)
- CCDC22 (CCC complex scaffolding subunit CCDC22)
- CTSK (cathepsin K)
- IFT43 (intraflagellar transport 43)
- FLNA (filamin A)
- HRAS (HRas proto-oncogene, GTPase)
- FLNB (filamin B)
- RNU4ATAC (RNA, U4atac small nuclear)
- H19 (H19 imprinted maternally expressed transcript)
- IFT122 (intraflagellar transport 122)
- TBX6 (T-box transcription factor 6)
- SUFU (SUFU negative regulator of hedgehog signaling)
- PIGA (phosphatidylinositol glycan anchor biosynthesis class A)
- ATP7A (ATPase copper transporting alpha)
- SMG9 (SMG9 nonsense mediated mRNA decay factor)
- NSD1 (nuclear receptor binding SET domain protein 1)
- H19-ICR
- MOGS (mannosyl-oligosaccharide glucosidase)
- KAT6B (lysine acetyltransferase 6B)
- CDKN1C (cyclin dependent kinase inhibitor 1C)
- TSC2 (TSC complex subunit 2)
- NRAS (NRAS proto-oncogene, GTPase)
- WASHC5 (WASH complex subunit 5)
- TSC1 (TSC complex subunit 1)
- IFT52 (intraflagellar transport 52)
- PLAGL1 (PLAG1 like zinc finger 1)
- GLI3 (GLI family zinc finger 3)
- IGF2 (insulin like growth factor 2)
- KIF7 (kinesin family member 7)
- HYMAI (hydatidiform mole associated and imprinted)
- WDR35 (WD repeat domain 35)
- ITCH (itchy E3 ubiquitin protein ligase)
- KRAS (KRas proto-oncogene, GTPase)
- NOTCH2 (notch receptor 2)
- WDR19 (WD repeat domain 19)
- KCNQ1 (potassium voltage-gated channel subfamily Q member 1)
